Disease: Basaloid squamous cell carcinoma
Species: Homo sapiens
Database: DisGeNET, all sources
UMLS: C1266005
Class: Neoplastic Process

Score below 0.1, mostly text-mined (26):
CDKN2A, TP53, H3P10, APC, BCL2, BCL2L1, BRAF, CTNNB1, FRZB, GJA1, HTC2, KRAS, MCC, PCNA, PIK3CA, PTCH1, RPE65, SFRP1, SFRP2, SFRP5, SOX2, UVRAG, AXIN2, TP63, BCL10,
CKAP4
